primary ciliary dyskinesia 16
Rattus norvegicus, Rat Genome Database disease ontology annotations

A primary ciliary dyskinesia that is characterized by autosomal recessive inheritance with absence of ciliary outer dynein arms, early infantile onset of respiratory distress, and variable occurrence of situs inversus and has material basis in homozygous mutation in the DNAL1 gene on chromosome 14q24.3.

Identifier: DOID:0110613
Synonyms: CILD16; primary ciliary dyskinesia 16 with or without situs inversus
Parent terms: is a primary ciliary dyskinesia
Evidence codes: ISO sequence orthology

Genes annotated directly (1):
- Dnal1 (dynein, axonemal, light chain 1): ISO from OMIM; ISO from ClinVar PMID:21496787
